Organism: Xenopus laevis
Source: Gene Ontology annotations
Aspect: molecular function
Evidence codes: IEA electronic annotation; ISS sequence or structural similarity

Genes annotated directly (1):
- parp1.L (poly(ADP-ribose) polymerase 1 L homeolog): enables, ISS; IEA

GO term: NAD+-protein-aspartate ADP-ribosyltransferase activity
Catalysis of the reaction: L-aspartyl-[protein] + NAD+ = 4-O-(ADP-D-ribosyl)-L-aspartyl-[protein] + nicotinamide.
Identifier: GO:0140806
Parent terms: is a NAD+-protein mono-ADP-ribosyltransferase activity
